GO term: peptide-methionine (R)-S-oxide reductase activity
Species: Xenopus tropicalis
Database: Gene Ontology annotations
Description: Catalysis of the reaction: L-methionyl-[protein] + [thioredoxin]-disulfide + H2O = L-methionyl-(R)-S-oxide-[protein] + [thioredoxin]-dithiol.
Identifier: GO:0033743
Synonyms: protein-methionine-R-oxide reductase activity
Parent terms: is a oxidoreductase activity, acting on a sulfur group of donors, disulfide as acceptor; is a catalytic activity, acting on a protein
Aspect: molecular function
Evidence codes: IBA biological aspect of ancestor; IEA electronic annotation

Genes annotated directly (3):
- msrb1 (methionine sulfoxide reductase B1): enables, IEA; IBA
- msrb2 (methionine sulfoxide reductase B2): enables, IEA; IBA
- msrb3 (methionine sulfoxide reductase B3): enables, IEA; IBA
